Organism: Mus musculus
Source: MSigDB 2026.2.Mm, GO molecular function

Members (16):
- Dab2ip (disabled 2 interacting protein)
- Fadd (Fas associated via death domain)
- Edaradd (EDAR associated via death domain)
- Casp8 (caspase 8)
- Prdm4 (PR domain containing 4)
- Fasl (Fas ligand)
- Eda (ectodysplasin-A)
- Bex3 (brain expressed X-linked 3)
- Ngf (nerve growth factor)
- Ripk1 (receptor (TNFRSF)-interacting serine-threonine kinase 1)
- Fem1b (fem 1 homolog b)
- Tmbim1 (transmembrane BAX inhibitor motif containing 1)
- Casp3 (caspase 3)
- Nol3 (nucleolar protein 3 (apoptosis repressor with CARD domain))
- Nsmaf (neutral sphingomyelinase (N-SMase) activation associated factor)
- Cflar (CASP8 and FADD-like apoptosis regulator)

Set: GOMF_DEATH_RECEPTOR_BINDING
death receptor binding
Exact source: GO:0005123
